Organism: Mus musculus
Source: miEAA, GO Annotations indirect mature

microRNAs (1):
- mmu-miR-1a-3p

microRNA set: lung lobe formation (GO:0060464)
